# eyestalk

Organism: Homo sapiens
Source: Harmonizome dataset TISSUES Text-mining Tissue Protein Expression Evidence Scores
Set type: tissue
Association: protein-tissue associations from automated text-mining of biomedical literature
Measurement: association by text-mining

One of the movable peduncles bearing an eye at the tip in a decapod crustacean. (BRENDA Tissue and Enzyme Source Ontology, BTO_0001604)

Genes (84):
- TMEM132D (transmembrane protein 132D)
- NPS (neuropeptide S)
- CPAMD8 (C3 and PZP like alpha-2-macroglobulin domain containing 8)
- IFRD1 (interferon related developmental regulator 1)
- MTX3 (metaxin 3)
- MAB21L2 (mab-21 like 2)
- CASK (calcium/calmodulin dependent serine protein kinase)
- CAPS (calcyphosine)
- DNAJC5 (DnaJ heat shock protein family (Hsp40) member C5)
- GAS7 (growth arrest specific 7)
- MTX2 (metaxin 2)
- GPS2 (G protein pathway suppressor 2)
- DMBX1 (diencephalon/mesencephalon homeobox 1)
- MTX1 (metaxin 1)
- RACGAP1 (Rac GTPase activating protein 1)
- PDIA6 (protein disulfide isomerase family A member 6)
- RPS3 (ribosomal protein S3)
- DDX5 (DEAD-box helicase 5)
- HMGA1 (high mobility group AT-hook 1)
- CTNNA2 (catenin alpha 2)
- BACE2 (beta-secretase 2)
- MSTN (myostatin)
- GM2A (ganglioside GM2 activator)
- PYGB (glycogen phosphorylase B)
- CTSL (cathepsin L)
- PYGL (glycogen phosphorylase L)
- PYGM (glycogen phosphorylase, muscle associated)
- BIRC2 (baculoviral IAP repeat containing 2)
- FOXL2 (forkhead box L2)
- RAN (RAN, member RAS oncogene family)
- SUCLG2 (succinate-CoA ligase GDP-forming subunit beta)
- PLAG1 (PLAG1 zinc finger)
- CALM3 (calmodulin 3)
- CALM2 (calmodulin 2)
- CALM1 (calmodulin 1)
- GNAQ (G protein subunit alpha q)
- EEF2 (eukaryotic translation elongation factor 2)
- ACAA1 (acetyl-CoA acyltransferase 1)
- TXN (thioredoxin)
- FGF8 (fibroblast growth factor 8)
- CSTA (cystatin A)
- OTP (orthopedia homeobox)
- RHEB (Ras homolog, mTORC1 binding)
- DLD (dihydrolipoamide dehydrogenase)
- STX8 (syntaxin 8)
- HSP90AA1 (heat shock protein 90 alpha family class A member 1)
- AK1 (adenylate kinase 1)
- NPC2 (NPC intracellular cholesterol transporter 2)
- TUBA1A (tubulin alpha 1a)
- GNRH2 (gonadotropin releasing hormone 2)
- PDYN (prodynorphin)
- CAPNS1 (calpain small subunit 1)
- DCLK3 (doublecortin like kinase 3)
- CSTB (cystatin B)
- CDK1 (cyclin dependent kinase 1)
- DMRT1 (doublesex and mab-3 related transcription factor 1)
- HMGCR (3-hydroxy-3-methylglutaryl-CoA reductase)
- VCP (valosin containing protein)
- GYPA (glycophorin A (MNS blood group))
- NBPF10 (NBPF member 10)
- DLX5 (distal-less homeobox 5)
- EPHB3 (EPH receptor B3)
- TYR (tyrosinase)
- SARS1 (seryl-tRNA synthetase 1)
- CLEC3A (C-type lectin domain family 3 member A)
- EPHA4 (EPH receptor A4)
- ALLC (allantoicase)
- FBXO17 (F-box protein 17)
- CCK (cholecystokinin)
- AGO2 (argonaute RISC catalytic component 2)
- GCLC (glutamate-cysteine ligase catalytic subunit)
- INS (insulin)
- CLOCK (clock circadian regulator)
- CLEC2B (C-type lectin domain family 2 member B)
- PPIA (peptidylprolyl isomerase A)
- CLEC10A (C-type lectin domain containing 10A)
- ADSL (adenylosuccinate lyase)
- FBP1 (fructose-bisphosphatase 1)
- SPG7 (SPG7 matrix AAA peptidase subunit, paraplegin)
- MPIG6B (megakaryocyte and platelet inhibitory receptor G6b)
- NOS1 (nitric oxide synthase 1)
- SERPINB6 (serpin family B member 6)
- LY96 (lymphocyte antigen 96)
- NR0B1 (nuclear receptor subfamily 0 group B member 1)
